Disease: CEDNIK syndrome
Species: Caenorhabditis elegans
Database: Alliance of Genome Resources disease annotations
Description: A syndrome that has material basis in homozygous mutation in the SNAP29 gene and characterized by a unique constellation of clinical manifestations including microcephaly, severe neurologic impairment, psychomotor retardation, failure to thrive, facial dysmoprhism, palmoplantar keratoderma and late-onset ichthyosis.
Identifier: DOID:0060337
Synonyms: cerebral dysgenesis, neuropathy, ichthyosis and keratoderma syndrome; cerebral dysgenesis, neuropathy, ichthyosis, and palmoplantar keratoderma syndrome
Parent terms: is a autosomal recessive disease; is a palmoplantar keratosis; is a Neurocutaneous Syndromes
Evidence codes: IEA electronic annotation

Associated genes (1):
- snap-29 (Soluble NSF attachment protein 29): implicated via orthology, IEA based on SNAP29 (Hsa), Snap29 (Mmu), snap29 (Dre)
